CARBOHYDRATE METABOLIC DISORDER
Homo sapiens, Enrichr library Jensen DISEASES Curated 2025

Set type: genes associated with a disease
Resource: http://diseases.jensenlab.org/

Genes (200):
ABCC8, ADIPOQ, ADRB3, AGL, AGPAT2, AGXT, AKT2, ALDOA, ALDOB, ALG1, ALG11, ALG12, ALG13, ALG2, ALG3, ALG6, ALG8, ALG9, ALMS1, ANGPTL8, APCS, APOE, APPL1, ATP6AP1, ATP6AP2,
B3GLCT, B4GALT1, BCAR1, BLK, BSCL2, BTD, CAD, CAMLG, CAPN10, CAV1, CAVIN1, CCR5, CD38, CDKAL1, CEL, CELA2A, CISD2, CLEC16A, CLPS, COG1, COG2, COG3, COG4, COG5, COG6,
COG7, COG8, CTLA4, DCAF17, DDOST, DHRSX, DLAT, DMXL2, DNAJC3, DOLK, DPAGT1, DPM1, DPM2, DPM3, DUT, DYRK1B, EDEM3, EIF2AK3, ENO3, ENPP1, EPM2A, FCSK, FOXP3, FUT8, G6PD,
GAA, GALE, GALK1, GALNT2, GALT, GBE1, GCGR, GCK, GET4, GLIS3, GLUD1, GRHPR, GSK3A, GSK3B, GYG1, GYS1, GYS2, HADH, HLA-DQA1, HLA-DQB1, HLA-DRB1, HLCS, HNF1A, HNF1B, HNF4A,
HOGA1, HSPG2, IAPP, IER3IP1, IFIH1, IGF2BP2, IL2RA, IL6, INPPL1, INS, INSR, IRS1, ITPR3, KCNJ11, KCNQ1, KLF11, LAMP2, LCT, LDHA, LEP, LIPE, MAFA, MAGT1, MANF, MAPK8IP1,
MCF2L2, MCM6, MGAT2, MIA3, MPDU1, MPI, MTNR1B, NEUROD1, NGLY1, NUS1, OAS1, PAX4, PC, PCYT1A, PDHA1, PDHB, PDHX, PDP1, PDX1, PFKM, PGAM2, PGK1, PGM1, PHKA1, PHKA2,
PHKB, PHKG2, PLAGL1, PMM2, PPARG, PPP1R15B, PPP1R3A, PRKAG2, PTF1A, PTPN22, PTPRN, PTPRN2, PYGL, PYGM, RETN, RFT1, RFX6, SH2B3, SI, SLC16A1, SLC16A11, SLC16A13, SLC19A2, SLC2A4, SLC30A8,
SLC35A1, SLC35A2, SLC35C1, SLC37A4, SLC39A8, SRD5A3, SSR4, STAT3, STT3A, STT3B, STX5, SUMO4, TBC1D4, TCF7L2, TMEM165, TPI1, TRMT10A, UCP1, UCP2, UCP3, VMA12, VMA22, WFS1, YIPF5, ZFP57
